Set: PMC2856637__F1
Species: Homo sapiens
Database: Harmonizome dataset PFOCR Pathway Figure Associations 2024
Description: Simplified scheme of early FcERI-mediated signaling events (Pathway Figure Optical Character Recognition, )
Study: PMC2856637
Link: https://pfocr.wikipathways.org/figures/PMC2856637__F1.html
Set type: pathway
Association: protein-pathway associations extracted from figures in published literature
Measurement: association by literature curation

Genes (10):
BCL10, BTK, FYN, GAB2, GRB2, LYN, PDK1, SNAP23, STIM1, SYK
